BIOCARTA_SAM68_PATHWAY
Homo sapiens, MSigDB 2026.2.Hs, BioCarta pathways

Regulation of Splicing through Sam68

Members (6):
CDK1, HRAS, KHDRBS1, MAPK1, MAPK3, RASA1
